Organism: Homo sapiens
Source: Enrichr library TISSUES Experimental 2025
Set type: genes or proteins expressed in a tissue or cell type
Resource: https://tissues.jensenlab.org/Search

Genes (1232):
DDAH2, GAREM2, FGFBP1, NAP1L1, ECHS1, DDX5, CMPK1, ERP44, ATP6V1F, KRT6B, BEX3, SF3B5, CTSH, CDPF1, PON2, PDIA4, ATP5IF1, JUP, SH3D19, SH3GLB1, PRDX4, IL1B, INSIG1, ITM2B, PSMD4,
SLC16A3, LDHD, BUD31, PALLD, LGALS3BP, MYH9, STX8, TSC22D1, SNRPA1, ADH5, TMED2, SLC7A5, APLP2, GRHPR, SRP14, NOB1, PFKP, NFKBIA, SNW1, SHC1, FHL2, CTNNB1, WNK4, STARD7, SDC1,
ANXA5, TRIAP1, PHLDA1, LAPTM4A, GINM1, CALM2, HYOU1, GJA1, DCTN6, AGR2, CIAO2A, EPAS1, TGFBR2, APMAP, SERBP1, AHNAK, KRT19, SCOC, CSNK2B, TIMM17A, COPB1, SLC25A18, MCTS1, PFN2, SRP9,
JAG1, FLII, RNF4, ENO1, TBCA, MTDH, PLIN4, RPL19, RHOA, POLR2F, SAP18, LMNA, MMP1, MRPL41, ATP5F1A, DYNC1I2, GM2A, DKK3, CNIH1, MRPL18, GNAI3, ST6GALNAC2, EIF4H, PRKAR1A, FXYD3,
MYD88, RPL32, EDF1, HSPA1B, MYL6B, SSR4, EEF1B2, COX4I1, DYNLT3, XRCC6, WDR45B, HMGA1, GLRX5, SYPL1, FNTA, RAB1A, AP2A1, REXO2, RPS23, CCND2, SSBP1, TRAPPC2L, PPA1, FN1, ST13,
TMEM147, SARS1, LAMTOR3, PDIA6, JUND, CALU, RCAN2, CAPZA1, NDFIP1, ARHGDIB, MYO1B, LSM3, ACTR10, TMBIM6, TRIP12, PRDX2, TMSB4X, MYO10, LYPLA1, MYDGF, METTL5, TOMM7, VDAC1, XPNPEP3, PSMC6,
COXFA4, EIF4EBP1, NDUFS2, RPL8, BLVRB, KPNA2, RAC2, EIF4G2, RTCB, FASN, RAP1GDS1, RETSAT, NDUFA11, COPG1, AMMECR1, KIF5B, PRPF38B, PA2G4, EIF1, NUPR1, PSMG2, NDUFB3, PRDX5, UBL5, BAG6,
BNIP3L, ATP5MK, DCTN3, POGZ, COX6C, IFNGR2, CSTA, GGCT, RRAGA, LRRC47, RSPH10B, SCPEP1, COTL1, APRT, PCNP, TSC22D3, SNRPF, RPS5, UFC1, UAP1, ARF3, RAB31, CYP51A1, SPATS2L, CLIC1,
TOMM20, SHMT2, CKMT1A, PDIA3, HNRNPH1, ARHGEF18, RPL5, MCL1, RPS3, CAB39, EIF4A1, CHD4, SET, SLC25A5, PRSS23, AHCY, RPL9, RAB10, SELENOT, RAB1B, SPINT1, FUNDC1, PHLDA2, NDUFV1, POLR2B,
FUS, BCAP31, PERP, MGST1, EIF2S2, HSPA5, GOT2, SERPINB2, AMZ2, NAE1, RCN1, LIMA1, TMEM70, AKR1B1, SQSTM1, LSM7, ARHGAP21, CIMIP2A, ATP6V1G1, ELOC, TMEM248, TMSB10, SPINT2, TSG101, VIM,
GSN, DHRS1, EI24, MCCD1, SLBP, DDX55, XRCC5, TNFRSF10B, FTH1, ATP5MJ, SNRPD2, RPLP0, DNAJA1, FAM120A, VBP1, GPX4, CD164, NDRG1, ATP5PD, PCNA, LDHA, EIF3B, IRAK1, ATP5F1B, CEBPB,
PSMD8, CSRP1, AGAP3, EIF4G1, ROMO1, PSMA6, PEBP1, RPS7, SELENOW, UQCRQ, ARFIP2, DSE, ADAM10, APP, YARS1, GABARAPL2, S100A13, TUBB, GNA15, PSMA3, RPS15A, VAMP8, NDUFS5, YWHAH, NDUFB1,
GNAI2, FLNA, PPP4R1, NDUFC1, RPL34, HSPA1A, IARS2, IGBP1, CARS1, ATP6AP2, LRRC8A, MRPS33, ZFAND2B, UFD1, DARS1, PLCD3, RAB6C, EPRS1, MPC2, SFPQ, GNG5, ERH, GADD45A, PSMD12, ITGB4,
ALG5, DPM1, MRPL42, SLIRP, CTNNA1, HSPE1, HRAS, SEC61A1, ZC3H15, PLS3, SLC6A17, ZCRB1, CAPN2, TMEM230, HMGB3, ATP1B3, FKBP1A, MRPL14, COPS5, TRIM28, F3, ATP5F1D, LAMTOR1, CNBP, MAGED1,
GGACT, DNAJC5, AP2B1, ITGA6, CCT2, ZGRF1, SLC25A6, MYRF, NQO1, ALDH1A3, EIF3A, MMADHC, LAMC2, TSEN34, KGD4, SFTPA2, ARF4, TSLIG3A, SUMO2, LSM1, RAI1, UGP2, S100A10, CEBPD, SLC3A2,
POLR2G, MYL12B, NDUFB11, NUCKS1, MRFAP1, PHB2, SRSF5, CSNK1A1, TIMP1, STAU1, H3-3B, CKAP4, CDH15, ITGB1, S100A5, BTG1, MXRA7, RPL18A, ATP6V0D1, ATRAID, ANXA1, EZR, CLNS1A, RPS24, RPS18,
CMTM6, CCT5, PDCD10, GNPAT, AMIGO2, RPL22, HSPA9, SLC6A8, PSMA1, FBL, YWHAQ, SF3B2, LITAF, ANAPC11, MPHOSPH6, PLEKHA7, PSMA4, RPL14, TALDO1, ATP6V0E1, SDHD, CYB5R3, TPT1, SUCLG1, ERCC1,
FSCN1, MTCH2, S100A9, SLC39A6, MAP1LC3B, EIF2S1, PSMB3, TIMMDC1, DHX15, CCDC73, RIBC1, SCGB1D1, COX8A, HADHB, EIF3K, P4HB, NEDD8, DHCR24, PHPT1, GHITM, BUB3, NPC2, PSMC2, MTIF3, SERP1,
MAP1LC3B2, CD81, MEA1, COX6B1, FKBP1C, DKK1, CHORDC1, GMPS, PRPF8, UBE2D3, CSE1L, WDR83OS, ATP5PF, PPA2, CDK2AP1, MSMO1, RPS14, TMED10, TUBA1A, LSAMP, FST, SRSF1, GALNT3, VCP, DHX32,
ANXA4, PPP2R1A, CFAP45, TNFRSF21, PSMB1, NFE2L1, ETHE1, FKBP3, RPS29, NME2, SNRPA, HSPD1, YWHAZ, EEF1D, NARS1, SINHCAF, ELOB, PGAM4, UBC, MAT2B, CAV1, SEPTIN2, MRPL3, PARK7, ENSA,
HTRA1, COMMD3, CAPZA2, PSMD10, LSM4, RPL27, RAN, SEMA3C, MRPS26, EIF1AX, IER5, INO80B, NDUFA13, HNRNPD, SERPINE1, IFI35, ORMDL2, CTNNAL1, GARS1, ATXN10, PUF60, U2AF1, AARS1, PITPNB, CLTA,
UQCRFS1, XPOT, SEC31A, COX6A1, PDZD9, ACTR3, IARS1, HSP90AB1, PLEC, CD9, SLC20A1, KTN1, ATF4, RPL36AL, PSMB2, CAPZB, TRIB3, RPS6, CCT6A, LRP10, CAPNS1, PTGR1, CCT7, ALCAM, VOPP1,
ATP5F1E, RPLP1, HNRNPA2B1, SLPI, LAMTOR5, MYO18B, USP14, TK1, SARNP, PSMB7, MAP7D1, CIAO2B, BZW2, YWHAB, NSA2, DDIT3, PRAM1, EEF2, MRPL52, NXN, LGALS3, PRDX3, APEH, ADIPOR1, RNPS1,
OPTN, PPP3CA, PLIN3, TSPAN1, NGRN, NDUFAF3, RPS27A, NOMO1, IER3, CTSB, VMP1, UBA52, BHLHE40, SELENOS, IGFBP7, RPL11, CD151, RND3, MOGAT1, CDC123, CBX3, EIF3H, ADM, RPL35A, RPS19,
DAG1, SCD, G3BP1, PCBP1, TRIR, ARL6IP1, TPD52L2, SNU13, GRID2, ANP32B, AP2M1, KRT17, UCHL3, CCNC, H2AC21, ARPP19, EIF3E, DDX24, BPHL, ATP5MC2, LGALS7B, TRIP6, DAD1, TRAPPC4, ABCE1,
COPB2, PTPRK, PTP4A2, VAMP3, RPN1, RPL36A, PPIB, MRPL24, GNL3, FTSJ1, CLTC, PSMA2, DYNLL1, NHP2, SKP1, SF3B6, PSME2, HMGN4, RPL39, RPL23, RPS8, LASP1, HERPUD1, PFN1, HSPB1,
CYFIP1, FSTL1, SUMO1, HNRNPH2, S100A8, SEC61B, UPP1, SDHB, TAX1BP1, RAB13, BMP6, MANF, S100A11, PGK1, HNRNPC, LBHD1, AIG1, SEC11C, PYGO2, YME1L1, CNOT7, ATP5MF, PRICKLE4, RPS3A, AHSA1,
NDUFB5, LZTS1, HMGCR, GRINA, TARS1, TPI1, RPL10A, ANXA3, SNRPD3, SSR1, NDUFB8, EFEMP1, ZNF706, ARHGAP45, RBFOX2, LCN2, RPL26L1, MSN, NPM1, SNX22, PSMC1, OAT, H2AZ1, EIF1B, NME7,
HEBP2, SSR2, GLRX, SLC2A1, IL1A, SERF1A, DNAAF3, GCSH, YPEL5, PCBP2, RACK1, PSMB5, PPP2CB, BASP1, POMP, GNB1, UBA2, PDXK, GTF2A2, CCT8, EML6, ACSL3, SEMA3F, DST, AARS2,
PKM, CDC42, ERC2, ITGAV, AP3S1, USP48, SERPINB6, PTDSS1, TUBA4A, HPRT1, NDUFS6, UBB, RAB6A, OAZ1, DDB1, ARPC3, UROD, PAPSS1, RPS9, SQOR, KRT5, SLC25A1, ATOX1, RSL24D1, CD44,
EIF4A2, HMGN1, BANF1, SRSF3, HDAC2, CSDE1, HAX1, ITGA5, NFE2L2, TMEM14B, CALR, PTTG1IP, FAT1, CORO1C, TATDN1, EMC7, UBE2V1, PCLAF, ATP5MC3, LTA4H, GSTP1, UQCRB, PFDN2, EIF5AL1, ID1,
GNG12, LRRC59, LSM5, RAB38, ARL6IP4, RPL27A, CNIH4, UBE2E1, GCLC, PPP2CA, ALDH9A1, ARVCF, TRAPPC3, ZFAND5, PLAU, NOP10, CAVIN1, CKS2, SERPINE2, DSG2, MYL6, RAB11A, THOC7, ESRRA, LAPTM4B,
IGF2BP2, APEX1, NDUFV2, PCMT1, SLC38A2, EIF4A3, SQLE, ADAMTS1, THBS1, SPG21, SERINC3, SH3BGRL3, AUP1, PSMB4, PSMD1, TUBB6, JTB, AHNAK2, FDPS, ESYT1, CDIPT, RPS11, CKMT1B, RAD9A, JPT1,
HNRNPK, CAPRIN1, ABRACL, IDH1, ARPC2, PGLS, TBCB, TPM4, COX7B, SEC11A, PFKM, GLUL, KARS1, BTBD1, AK1, RGS2, NCOA4, DDOST, NDUFC2, SNAI2, TACSTD2, NCKAP1, DSTN, SELENOK, TXNL4A,
MAT2A, NAA50, FABP5, FLOT1, BZW1, SNRPB, ACTR2, RAP1A, EIF4B, EIF3G, POLR2L, ENY2, SDC4, MTPN, DHCR7, SRI, CCNG1, TM9SF2, UBE2L5, GTF2H5, RTRAF, RAB23, ATP2A2, TCEAL9, CHMP5,
CAPN12, SPCS1, TSPO, ADSL, MGST3, NDUFA12, RNPEP, RPL37A, CUTA, B4GALT1, NME4, NDUFB2, SEPTIN7, SUB1, MYL12A, HMGCS1, TMA7, LSMEM2, COX5A, RPS4X, GDI2, RBIS, WNT3A, NDUFA1, HSP90AA1,
ARPC1A, MARCKS, ARMCX6, PSMA5, MDH2, SNX32, ISCU, ZYX, CKS1B, ACLY, CCT3, NT5E, CAMK2N2, RHOC, CWC22, LAMB1, EHD4, DDX1, YY1, CYCS, ZNF146, EIF3CL, HSD17B12, SEC13, METTL9,
PPP1CC, BTF3L4, PTHLH, IMP4, NCAPG, RPL6, VTI1B, UBE2E3, RPS28, BNIP3, RPAIN, MRPL15, LGALS1, RPL4, CTNS, DDR1, CAP1, SERTAD1, MAPK6, RBBP7, LAMP1, WSB2, CSTB, TIMM8B, ZNF207,
KIF23, MKNK2, TEX35, SNRPC, TXNL1, HEXB, DSPP, GSDME, HADHA, MYC, SEMA4B, RPL37, DYNLT1, NDUFS4, KRT7, HIF1A, VPS52, RTN4, KRT16, CLDN15, ARL8B, GRTP1, GOLT1A, RPS13, SLC25A21,
OLA1, FADS2, RPL28, STK26, SPRR1B, BLCAP, TTBK1, TMEM59, TCEA1, TNFRSF12A, KRT6A, UQCRC1, B2M, TNPO1, UQCRH, PSMD14, DHRS7, PSMB6, MAPRE1, RWDD1, SNX7, EIF6, SRSF2, UBA1, GLO1,
NOP53, MORF4L1, RPA3, EIF3L, SRPX, S100A2, TPBG, GRN, PRR13, REEP5, CLCA2, TAC4, RPS20, S100P, GANAB, PPT1, RAD23B, ASAP2, SLC25A3, G0S2, PRMT1, NUP210L, TRAM1, RPS26, PRDX1,
NDUFB10, CTSC, SERPINB5, ATP5PO, CANX, AKR1C3, METAP1, HSPA8, ATIC, SLC38A1, ADAM9, ACD, RNASEH2A, ETFA, TIMM13, COX5B, ZMPSTE24, SMDT1, CCNI, SRP72, TMED9, RRAS2, PTS, ASS1, EIF3I,
MRPL23, ALDH2, KCMF1, SELENOF, HNRNPAB, PTGS2, DYNLRB1, RTN4IP1, PEA15, UQCR10, GOLPH3, WDR1, MORF4L2, THOC3, OVOL3, RAP1B, BAG3, H3-5, CA14, RAB5C, VPS26A, TOB1, SEPTIN9, ATP6V0C, RPL35,
KRT14, TXNDC17, WDR82, EIF3F, PDAP1, SDCBP, ASNS, RSF1, PDCD6IP, RPLP2, YWHAE, HRNR, PJVK, MLF2, FAU, IFI16, RPL18, FAM133A, HNRNPR, ATP5PB, P4HA1, MACROH2A1, ARL6IP5, CD59, FLNB,
SRSF9, VTA1, S100A14, EIF3D, COPZ1, RPS17, HIGD1A, NDUFB4, OTUD6B, PSMD2, PTGES3, YBX1, SPCS2, HINT1, PABPC4, ZFP36L2, IQGAP1, PAGE3, TSPAN13, DDX3X, DLGAP3, RPL38, CARHSP1, SEC61G, COX7A2,
ZFP36L1, P4HA2, HSP90B1, PFDN5, PDLIM1, CYSTM1, FZR1, PLP2, GUK1, GPX3, LAMA4, RPS21, ARV1, TKT, TFRC, GABARAP, SOAT2, ZNF786, NOP2, MTHFD2, SOD1, ARCN1, REC114, GYG1, NOLC1,
EIF2B2, CALM1, NDUFB9, RPS27L, PSMD6, TMEM123, GPR87, RPS15, YBX3, PGM1, FDFT1, UQCRC2, CCT4, ACTN1, SNRPG, TUFM, NDUFB6, CNDP2, VDAC3, LONP1, AP2S1, CD99, ERP29, NDUFAB1, SNAPIN,
DUSP6, TSPAN3, MRPL57, LAMB3, ADAR, DDIT4, RPL30, TOMM40, ATP6V1D, ZNF28, CTSL, CTBP2, TFPI2, RPS25, SEPTIN10, TGFBI, ARPC5, SF3B1, PGRMC1, SARAF, DPY30, CAV2, KIF20B, LRP11, GSTO1,
MYOF, QARS1, PTP4A1, CAMTA1, LIPG, COX7A2L, ESD, ADRM1, RABAC1, SUGT1, DCTN2, SPATA9, EIF3M, NDUFA10, WARS1, PDIA5, RPS16, VDAC2, HDAC1, SCAND3, MTCH1, ANXA7, CD63, C1QBP, CS,
SDHAF4, NONO, RPN2, OCIAD1, STOML2, SUGCT, EPB41L5

Gene list: BRONCHIAL EPITHELIUM
